# PMC7674452-41598 2020 76891 MOESM1 ESM.xlsx-Enrichment Down-Reg genes-Unnamed 13

Organism: Homo sapiens
Source: Enrichr library Rummagene signatures
Set type: gene sets mined from supplementary tables of open-access papers
Resource: https://rummagene.com/

Labelled down (41):
SCN3A EPB41L1 ATP6V1G2 ATP5F1B ATP6V1D ATP5MG PTDSS1 PRKAR2B SLC25A4 PFKM PIP5K1B MAPK8 PSMC1 DYNC1I1 ATP6V1H YWHAZ YWHAH CDC27 NUP50 KRAS TUBB2A PPP2CA CAMK2G PSMD1 PRKAR1A
PPP3CB ARIH1 TPI1 ZW10 RGS4 PPP2R5E SLIT1 MAPK1 SH3GL2 DNM3 PRKACB PDE8B ATP6V1F ATP5MGL PI4K2A UQCR10

Study: PMC7674452
